Disease: familial hypercholanemia 3
Species: Rattus norvegicus
Database: Alliance of Genome Resources disease annotations
Description: A steroid inherited metabolic disorder characterized by onset of symptoms, including jaundice and failure to thrive, in early infancy that has material basis in homozygous or compound heterozygous mutation in the BAAT gene on chromosome 9q31.
Identifier: DOID:0061180
Synonyms: BAAT-RELATED CONDITION; BACD1; BILE ACID CONJUGATION DEFECT 1; FHCA3; Hypercholanemia, familial 3
Parent terms: is a autosomal recessive disease; is a Avitaminosis; is a Familial Hypercholanemia
Evidence codes: IEA electronic annotation

Associated genes (1):
- Baat (bile acid CoA:amino acid N-acyltransferase): implicated via orthology, IEA based on BAAT (Hsa)
